GO0034405 response to fluid shear stress
Mus musculus, miEAA, miRWalk GO mature

microRNAs (4):
- mmu-let-7b-5p
- mmu-miR-101a-3p
- mmu-miR-149-5p
- mmu-miR-709
